Organism: Mus musculus
Source: miEAA, NPInter precursor

microRNAs (1):
- mmu-mir-145a

microRNA set: NONMMUG042265
